Panniculitis
Homo sapiens, Enrichr library GeDiPNet 2023

Set type: genes associated with a disease
Resource: http://gedipnet.bicnirrh.res.in/

Genes (20):
- FAS (Fas cell surface death receptor)
- LCK (LCK proto-oncogene, Src family tyrosine kinase)
- PSMB4 (proteasome 20S subunit beta 4)
- SAMHD1 (SAM and HD domain containing deoxynucleoside triphosphate triphosphohydrolase 1)
- PSMB9 (proteasome 20S subunit beta 9)
- KIF11 (kinesin family member 11)
- ADA2 (adenosine deaminase 2)
- RNASEH2A (ribonuclease H2 subunit A)
- RNASEH2B (ribonuclease H2 subunit B)
- CASP10 (caspase 10)
- RNASEH2C (ribonuclease H2 subunit C)
- TREX1 (three prime repair exonuclease 1)
- FASLG (Fas ligand)
- PSMB8 (proteasome 20S subunit beta 8)
- IFIH1 (interferon induced with helicase C domain 1)
- ADAR (adenosine deaminase RNA specific)
- HAVCR2 (hepatitis A virus cellular receptor 2)
- OTULIN (OTU deubiquitinase with linear linkage specificity)
- RASGRP1 (RAS guanyl releasing protein 1)
- PRKCD (protein kinase C delta)
